Organism: Homo sapiens
Source: ChEA3, GTEx co-expression library
Content: the 300 genes whose expression follows the factor's most closely across GTEx samples

Co-expressed genes (299):
TMPO, PIK3CD-AS2, CLECL1, ZNF318, ATAD5, MCM2, PAX5, ZNF724, ZNF878, IRF4, RUMY4, ZNF90, NPM1, CD70, HELLS, EED, C4orf46, SASS6, BTLA, XRCC2, RFC3, TNFRSF13B, OAS2, MIR155HG, LY75,
SLAMF1, POU2AF1, BFSP2, CLEC17A, MCM3, ESCO2, CD80, ZCCHC7, TYMS, DTL, RAD51AP1, CD40, FAM111B, LINC01694, EME1, MYBL2, BORA, RAD54B, SGO1, XXYLT1-AS2, NCAPD2, FCER2, RUMY2, P2RY10, TLR7,
STAP1, EBI3, ZNF66, MND1, PIF1, POLQ, BUB1, FBXO5, WDHD1, TCL1A, ZNF492, BRCA2, MKI67, CSTF3-DT, CENPH, LINC01572, RFC5, PCNA, IFIH1, FIRRE, ALG10, LINC00158, LINC01056, DEPDC1B, SLAMF7,
RFC4, ZNF695, ORC6, TOPBP1, IL23R, ZNF93, CEP152, LINC00996, IKZF3, CLEC2D, KNTC1, MCOLN2, ZNF850, SUZ12, ZNF625, MAD2L1, CD48, VASH2, LTA, MIR3142HG, SMC2, STIL, TTF2, MCM5, E2F7,
NUSAP1, MTFR2, CENPK, MIS18BP1, HMHB1, DLGAP4-AS1, NCAPG, EXO1, RRM2, GINS4, BUB1B, TIFA, IL21R, AICDA, LINC02539, TMEM277P, CENPM, HMGB2, KIFC1, FANCD2, WDR76, IFNA2, LINC01307, WDFY4, IL4I1,
NCAPH, CIP2A, TTC41P, APOBEC3F, TLR10, ZWINT, TNFRSF17, LGALS14, KHDRBS1, HMMR, VRK1, FIRRM, STAT1, CD226, IFI44L, FCRLA, PRIM1, C5orf34, EDRF1-AS1, ZGRF1, TNF, ALG10B, TGIF2, ZNF525, SKA1,
PLEKHG7, CDCA8, TNFRSF8, SPN, CDK1, KIF14, ORC1, APOBEC3C, IKZF2, NUP205, KCNQ5-IT1, PPAT, HJURP, PLK4, BLNK, FANCB, RUMY1, MIR5195, MIR3681HG, ITGA4, DLGAP5, LINC01684, KIF11, NDC80, CBX3,
BRCA1, SEMA7A, FANCI, SLX4IP, SPC25, GINS2, KIF20B, CENPA, TRIM61, ERCC6L, EIF2AK2, CENPE, GPR15, TLK1, SCARNA9, PI4K2B, LINC01749, TMSB4X, PCLAF, EML2-AS1, ZSCAN12, HASPIN, LPXN, OAS3, BRIP1,
CHEK1, MMS22L, TASOR, TNFSF11, AP1S3, CD79A, ZNF43, IQCB1, FFAR1, PFAS, FAM215A, GLYATL1B, ITGB3BP, UBR5, LINC01215, GTSE1, TNFSF9, TEX9, CCT8, EIF3H, APELA, RAD54L, CLSPN, CCNA2, GINS1,
SINHCAF, EIF2S3, STX18-AS1, PHF6, TRAF1, MCM10, HAUS1, HLA-DQA1, HMSD, RBM12B, RAD18, BUB3, PMAIP1, IRAG2, KIF18A, POLE2, POLD1, NFKBIE, EDEM1, TNFRSF13C, MNX1-AS1, CLNK, AURKB, POLA2, NEUROG2,
PNOC, HESX1, TOP2A, EIF3M, TIPIN, MS4A1, CD22, EXOSC8, PAICS, NUP210, DSCC1, CDCA5, HNRNPD, CENPI, WNT10A, RBMX, ZNF730, TAF1A, LACTB2-AS1, TMA16, MOB1A, AHRR, EAF2, B3GNT2, KIF15,
CDC25A, ASF1B, RAD51, LINC01732, FCRL5, CCNI2, PRR11, SUPT16H, BCAS4, CCDC18, APOBEC3G, CCR6, KIF18B, HNRNPC, NCAPG2, UBE2J1, SAAL1, ZNF681, GCSAM, HMGN1, NEIL3, LINC00908, MIR17HG, SMC4

Transcription factor: ZNF257 (zinc finger protein 257)
